neuron fate specification
Rattus norvegicus, Gene Ontology annotations

The process in which a cell becomes capable of differentiating autonomously into a neuron in an environment that is neutral with respect to the developmental pathway. Upon specification, the cell fate can be reversed.

Identifier: GO:0048665
Parent terms: is a cell fate specification; part of neuron fate commitment
Child terms with annotated genes: spinal cord motor neuron cell fate specification (9); ventral spinal cord interneuron specification (5); auditory receptor cell fate specification (1)
Aspect: biological process
Evidence codes: IBA biological aspect of ancestor; IEA electronic annotation; IMP mutant phenotype; ISO sequence orthology; ISS sequence or structural similarity

Genes annotated directly (11):
- Prdm12 (PR/SET domain 12): involved in, IEA; ISO
- Pou4f1 (POU class 4 homeobox 1): involved in, ISO
- Ascl1 (achaete-scute family bHLH transcription factor 1): acts upstream of or within, ISO | involved in, ISS; IEA; ISO
- Myt1l (myelin transcription factor 1-like): involved in, ISS; IEA; ISO
- Isl1 (ISL LIM homeobox 1): involved in, IEA; IBA; ISO
- Pou3f2 (POU class 3 homeobox 2): involved in, ISS; ISO
- Ntrk3 (neurotrophic receptor tyrosine kinase 3): involved in, IMP PMID:15247919
- Mir125a (microRNA 125a): involved in, ISO
- Isl2 (ISL LIM homeobox 2): involved in, IEA; IBA
- Dll1 (delta like canonical Notch ligand 1): involved in, ISS; ISO
- Smad4 (SMAD family member 4): involved in, IEA; ISO

Genes annotated directly: acts upstream of or within, ISO (13):
Dmrta2, Ehmt2, Eya1, Fev, Foxa1, Foxa2, Gsx2, Nfia, Nfib, Nfix, Nkx2-2, Six1, Tlx3

Further genes annotated to more specific terms (12):
- Atoh1 (atonal bHLH transcription factor 1)
- Dbx1 (developing brain homeobox 1)
- Dmrt3 (doublesex and mab-3 related transcription factor 3)
- Gli2 (GLI family zinc finger 2)
- Hoxc10 (homeo box C10)
- Hoxd10 (homeo box D10)
- Lhx3 (LIM homeobox 3)
- Lmo4 (LIM domain only 4)
- Mnx1 (motor neuron and pancreas homeobox 1)
- Olig3 (oligodendrocyte transcription factor 3)
- Shh (sonic hedgehog signaling molecule)
- Sox1 (SRY-box transcription factor 1)
